GO term: folic acid-containing compound metabolic process
Species: Candidozyma auris
Database: Gene Ontology annotations
Description: The chemical reactions and pathways involving a folic acid-containing compound, i.e. any of a group of heterocyclic compounds based on the pteroic acid skeleton conjugated with one or more L-glutamic acid or L-glutamate units.
Identifier: GO:0006760
Synonyms: folate and derivative metabolic process; folate and derivative metabolism; folate-containing compound metabolic process; folate-containing compound metabolism; folic acid and derivative metabolic process; folic acid and derivative metabolism
Parent terms: is a modified amino acid metabolic process; is a pteridine-containing compound metabolic process
Child terms with annotated genes: folic acid-containing compound biosynthetic process (14); tetrahydrofolate metabolic process (5)
Aspect: biological process
Evidence codes: IEA electronic annotation

Genes annotated directly (2):
- CJI97_001274: acts upstream of or within, IEA
- B9J08_001330: acts upstream of or within, IEA

Further genes annotated to more specific terms (12):
CJI97_005543, CJI97_002730, B9J08_005225, B9J08_003724, CJI97_005207, B9J08_004299, CJI97_004280, CJI97_003798, B9J08_005123, B9J08_003791, CJI97_000496, CJI97_004361
